Lepus saxatilis: curated Gene Ontology annotations
Source: UniProt-GOA
Evidence codes: ISS sequence or structural similarity

mitochondrial inner membrane (cellular component, GO:0005743)
- MT-CYB (Cytochrome b): located in, ISS
